Organism: Homo sapiens
Source: Enrichr library Rummagene signatures
Set type: gene sets mined from supplementary tables of open-access papers
Resource: https://rummagene.com/

Labelled down (20):
- MYBL2 (MYB proto-oncogene like 2)
- NME1-NME2 (NME1-NME2 readthrough)
- NME2 (NME/NM23 nucleoside diphosphate kinase 2)
- NME2P1 (NME2 pseudogene 1)
- NOS1 (nitric oxide synthase 1)
- OTUD7B (OTU deubiquitinase 7B)
- PARP10 (poly(ADP-ribose) polymerase family member 10)
- PLA2G1B (phospholipase A2 group IB)
- POLR2H (RNA polymerase II, I and III subunit H)
- RBPJ (recombination signal binding protein for immunoglobulin kappa J region)
- SAMHD1 (SAM and HD domain containing deoxynucleoside triphosphate triphosphohydrolase 1)
- SETD7 (SET domain containing 7, histone lysine methyltransferase)
- SLC9A1 (solute carrier family 9 member A1)
- SRCAP (Snf2 related CREBBP activator protein)
- TRIB1 (tribbles pseudokinase 1)
- WDR77 (WD repeat domain 77)
- ZBTB16 (zinc finger and BTB domain containing 16)
- ZBTB7A (zinc finger and BTB domain containing 7A)
- ZFHX3 (zinc finger homeobox 3)
- ZMIZ2 (zinc finger MIZ-type containing 2)

Set: PMC6547541-13059 2019 1713 MOESM2 ESM.xlsx-Deg DN-Unnamed 34
Study: PMC6547541
